response to morphine
Homo sapiens, Gene Ontology annotations

Any process that results in a change in state or activity of a cell or an organism (in terms of movement, secretion, enzyme production, gene expression, etc.) as a result of a morphine stimulus. Morphine is an opioid alkaloid, isolated from opium, with a complex ring structure.

Identifier: GO:0043278
Parent terms: is a response to isoquinoline alkaloid
Child terms with annotated genes: cellular response to morphine (3)
Aspect: biological process
Evidence codes: IEA electronic annotation; ISS sequence or structural similarity

Genes annotated directly (3):
- DRD2 (dopamine receptor D2): involved in, ISS
- DRD3 (dopamine receptor D3): involved in, ISS
- PRKCG (protein kinase C gamma): involved in, ISS; IEA

Genes annotated directly: involved in, IEA (8):
ADRA2A, CARTPT, CREB1, FOSB, GRIA1, GRM5, PNOC, SLC1A1

Further genes annotated to more specific terms (3):
PPP1R9B OPRM1 ADCY8
